GO term: glycerol catabolic process
Species: Saccharomyces cerevisiae S288C
Database: Gene Ontology annotations
Description: The chemical reactions and pathways resulting in the breakdown of glycerol, 1,2,3-propanetriol, a sweet, hygroscopic, viscous liquid, widely distributed in nature as a constituent of many lipids.
Identifier: GO:0019563
Synonyms: glycerol breakdown; glycerol catabolism; glycerol degradation
Parent terms: is a glycerol metabolic process; is a alditol catabolic process
Child terms with annotated genes: anaerobic glycerol catabolic process (2)
Aspect: biological process
Evidence codes: IBA biological aspect of ancestor; IEA electronic annotation; IGI genetic interaction; IMP mutant phenotype; RCA reviewed computational analysis

Genes annotated directly (6):
- DAK1 (dihydroxyacetone kinase): involved in, IGI with DAK2 PMID:22979944; IGI with DAK2, GCY1 PMID:22979944; IBA
- DAK2 (dihydroxyacetone kinase): involved in, IGI with DAK1 PMID:22979944; IGI with DAK1, GCY1 PMID:22979944; IBA
- GCY1 (glycerol 2-dehydrogenase (NADP(+)) GCY1): involved in, IGI with DAK2, DAK1 PMID:22979944; IMP PMID:22979944
- GUP1 (O-acyltransferase): involved in, IMP PMID:10747858
- GUT1 (glycerol kinase): involved in, IEA; RCA
- GUT2 (glycerol-3-phosphate dehydrogenase): involved in, IEA; RCA
